# malate-aspartate shuttle

Organism: Danio rerio
Source: Gene Ontology annotations
Aspect: biological process
Evidence codes: IBA biological aspect of ancestor; IEA electronic annotation

The process of transferring reducing equivalents from NADH in the cytosol to the mitochondria via malate. Cytosolic aspartate aminotransferase converts aspartate to oxaloacetate, and cytosolic malate dehydrogenase uses NADH to convert oxaloacetate to malate in the cytosol; the malate-alpha-ketoglutarate carrier then transports the malate into the mitochondria where mitochondrial malate dehydrogenase uses NAD to convert malate back to oxaloacetate; the electrons on the reduced NADH are then available for use in the electron transport chain; mitochondrial aspartate aminotransferase converts oxaloacetate to aspartate, and the glutamate-aspartate carrier transports the aspartate back to the cytosol to complete the cycle.

Genes annotated directly (4):
- mdh1aa (malate dehydrogenase 1Aa, NAD (soluble)): involved in, IBA
- slc25a13 (solute carrier family 25 member 13): involved in, IEA
- slc25a22a (solute carrier family 25 member 22a): involved in, IBA
- slc25a22b (solute carrier family 25 member 22b): involved in, IBA

Identifier: GO:0043490
Synonyms: malate aspartate shuttle; malate/aspartate shuttle; malate:aspartate shuttle
Parent terms: is a NAD+ metabolic process
